# MTL5

Organism: Homo sapiens
Source: miEAA, NPInter mature

microRNAs (5):
- hsa-miR-7153-5p
- hsa-miR-146a-3p
- hsa-miR-146b-5p
- hsa-miR-378a-5p
- hsa-miR-324-3p
